microRNA set: Sphingolipid metabolism
Species: Homo sapiens
Database: miEAA, miRPathDB KEGG mature

microRNAs (9):
- hsa-miR-8066
- hsa-miR-143-3p
- hsa-miR-5007-5p
- hsa-miR-1204
- hsa-miR-1268b
- hsa-miR-125b-1-3p
- hsa-miR-1268a
- hsa-miR-7161-3p
- hsa-miR-660-5p
